Organism: Homo sapiens
Source: Harmonizome dataset GO Biological Process Annotations 2025
Set type: biological process
Association: gene-biological process associations from curated gene annotations
Measurement: association by literature curation

Genes (15):
- CD177 (CD177 molecule)
- CLDN3 (claudin 3)
- CSF1R (colony stimulating factor 1 receptor)
- F2R (coagulation factor II thrombin receptor)
- F2RL1 (F2R like trypsin receptor 1)
- FERMT2 (FERM domain containing kindlin 2)
- INAVA (innate immunity activator)
- KIRREL1 (kirre like nephrin family adhesion molecule 1)
- MTSS1 (MTSS I-BAR domain containing 1)
- MYADM (myeloid associated differentiation marker)
- NLGN2 (neuroligin 2)
- PARD6A (par-6 family cell polarity regulator alpha)
- PRTN3 (proteinase 3)
- RCAN1 (regulator of calcineurin 1)
- TJP1 (tight junction protein 1)

Set: cell-cell junction maintenance
The maintenance of junctions between cells. (Gene Ontology, GO_0045217)
Link: http://amigo.geneontology.org/amigo/term/GO:0045217
